# intracellular zinc ion homeostasis

Organism: Arabidopsis thaliana
Source: Gene Ontology annotations
Aspect: biological process
Evidence codes: IBA biological aspect of ancestor; IDA direct assay; IEA electronic annotation; IEP expression pattern; IGI genetic interaction; IMP mutant phenotype; NAS non-traceable author statement; TAS traceable author statement

A homeostatic process involved in the maintenance of a steady state level of zinc ions within a cell.

Genes annotated directly (12):
- AT3G12100 (Cation efflux family protein): involved in, IEA
- AT1G14040 (EXS (ERD1/XPR1/SYG1) family protein): acts upstream of or within, IEP PMID:24420568
- HMA2 (heavy metal atpase 2): acts upstream of or within, IGI with HMA4 PMID:15100400
- AT2G04620 (zinc transporter-like protein): involved in, IEA
- HMA4 (heavy metal atpase 4): acts upstream of or within, IGI with HMA2 PMID:15100400
- IAR1 (ZIP metal ion transporter family): involved in, IBA
- CAX3 (cation exchanger 3): acts upstream of or within, IGI with CAX1 PMID:16055687 | involved in, IEA
- ZAT (zinc transporter): acts upstream of or within, NAS PMID:11500563; TAS PMID:16038907
- AT1G51610 (Cation efflux family protein): involved in, IBA
- ZIF1 (zinc induced facilitator 1): involved in, IMP PMID:17277087
- TMN7 (transmembrane nine 7): acts upstream of or within, IDA PMID:20681974
- CAX1 (cation exchanger 1): acts upstream of or within, IMP PMID:16055687 | involved in, IEA

Identifier: GO:0006882
Synonyms: cellular zinc ion homeostasis
Parent terms: is a intracellular monoatomic cation homeostasis; is a inorganic ion homeostasis
